Organism: Caenorhabditis elegans
Source: Alliance of Genome Resources curated wild-type expression

Genes expressed here (1):
- lin-12 (lin-12/Notch intracellular domain): (Nematoda Life Stage, in situ reporter) PMID:8647389

Structure: Z1.paaa hermaphrodite
Anterior epithelial sheath cell of hermaphrodite gonad distal arms, no muscle fibers, of pedigree Z1.paaa.
Identifier: WBbt:0004504
Parent terms: is a anterior epithelial sheath cell of distal gonad arms
